# WP_NAD_METABOLISM_IN_ONCOGENE_INDUCED_SENESCENCE_AND_MITOCHONDRIAL_DYSFUNCTION_ASSOCIATED_SENESCENCE

Organism: Homo sapiens
Source: MSigDB 2026.2.Hs, WikiPathways

NAD metabolism in oncogene induced senescence and mitochondrial dysfunction associated senescence

Members (22):
- G6PD (glucose-6-phosphate dehydrogenase)
- SIRT1 (sirtuin 1)
- TP53 (tumor protein p53)
- GOT1 (glutamic-oxaloacetic transaminase 1)
- SIRT2 (sirtuin 2)
- GOT2 (glutamic-oxaloacetic transaminase 2)
- SLC2A4 (solute carrier family 2 member 4)
- PARP1 (poly(ADP-ribose) polymerase 1)
- RELA (RELA proto-oncogene, NF-kB subunit)
- NMNAT2 (nicotinamide nucleotide adenylyltransferase 2)
- PRKAA1 (protein kinase AMP-activated catalytic subunit alpha 1)
- CCL27 (C-C motif chemokine ligand 27)
- NAMPT (nicotinamide phosphoribosyltransferase)
- SLC2A1 (solute carrier family 2 member 1)
- HMGA1 (high mobility group AT-hook 1)
- MDH1 (malate dehydrogenase 1)
- SIRT3 (sirtuin 3)
- MDH2 (malate dehydrogenase 2)
- ELAVL1 (ELAV like RNA binding protein 1)
- SIRT5 (sirtuin 5)
- IL6 (interleukin 6)
- IL1B (interleukin 1 beta)

Exact source: WP5046
